Organism: Homo sapiens
Source: Enrichr library DepMap WG CRISPR Screens Broad CellLines 2019
Set type: genes whose CRISPR knockout reduces the fitness of a cancer cell line
Resource: https://depmap.org/

Genes (344):
AAAS ABCG1 ABHD17A ACD ACLY ACTR5 ADAT3 ADNP ADSS2 AHCYL1 ALG12 AMD1 ANKRD17 ARF1 ARHGAP11B ARHGAP9 ARID3A ARMC6 ARPC2 ARPP19 ASB6 ASF1B ATF5 ATG9A ATIC
ATP1B3 ATP23 BCDIN3D BORCS5 BORCS8 BRD8 BTF3 C12orf56 C19orf25 C2orf69 C8orf33 CAMLG CCDC12 CCDC137 CCND3 CDC42SE1 CDH2 CDK12 CDK4 CENPF CENPP CEP135 CEP68 CHRND CIAO2A
CMIP COA5 COG7 COL9A3 COP1 COPS9 COX11 COX18 COX19 COX20 CPE CS CTDSP2 CTU1 CYFIP1 CYP27B1 CYP4F11 CYP4F2 DAZAP1 DCAF6 DDN DDX19B DET1 DIDO1 DNAJB11
DNMT1 DOCK6 DPM3 DPPA5 DROSHA DVL3 DYNC1LI2 EAF1 EEF1AKMT3 EGLN2 EHBP1L1 EIF3J ELMO2 ENSA EPC1 ESPN FAAP20 FADD FAM193B FLOT1 FOXC2 FUBP1 GART GATAD2A GET4
GFPT1 GLIPR1L1 GLRX3 GNPNAT1 GOLGA6L6 GPR137 GPR179 GSDMD GTF2F1 GTSE1 H1-3 H1-4 H2BC18 H2BC3 H3-3B H3C1 H3C3 H3C6 HAPLN2 HCFC1R1 HCN2 HCRTR1 HM13 HNF1B HNRNPA2B1
HNRNPCL1 HOXD11 HRAS HS6ST1 HSD11B1L IDH3A IFT140 INHBE IPO5 IRS2 ISYNA1 ITGA4 ITGAV KCNK4 KIF18B KIF20B KIF22 KIF2C KLF7 KMT2B KMT2D KNTC1 KRT6A KRTAP4-7 KRTAP9-2
LCN10 LIG3 LIN52 LLPH LSM10 LST1 MAFG MAFK MAIP1 MARCHF9 MDM2 METTL23 MEX3A MGAT1 MINDY2 MMACHC MMP19 MSRB1 MTRF1 MTRNR2L1 MYB MYCBP MYG1 MZF1 NAGLU
NBPF15 NCOA4 NDUFB3 NFATC2IP NFE2L2 NIF3L1 NKX2-5 NME2 NME5 NR0B2 OAZ1 OGFOD1 OLIG3 OR2A1 OR4F16 OS9 OSBP OST4 P3H4 PAICS PARD3 PARD6B PCNT PCNX3 PDCL
PEX1 PEX14 PFAS PFKFB4 PGBDF PGM3 PGPEP1 PHF13 PIGO PIGS PIGT PIGX PLEKHN1 PNISR POTEM POU3F3 PPME1 PROCA1 PRP4K PSD4 PTAR1 PTMA PTPN1 PTRH1 RAB10
RAB13 RAB18 RAB26 RAB4A RAB7A RAC3 RADIL RARRES2 RBM5 RBSN REX1BD RFFL RFK RHPN1 RITA1 RNF217 RNF41 RPIA RPL13A RPL22L1 RPL26L1 RPP25L RPS10 RSAD1 SAP130
SAXO6 SCAND1 SCNM1 SCTR SEMA3F SERF2 SET SETD5 SGPP1 SLBP SLC16A3 SLC1A5 SLC20A1 SLC2A1 SLC33A1 SLC38A11 SLC39A9 SLC3A2 SLC9D1 SLX9 SMAGP SMARCA5 SMARCC1 SMG8 SMIM7
SOX9 SPHK2 SPTSSA STK11 STRA13 STUB1 STX10 SUZ12 SYVN1 TAF1A TAPT1 TCFL5 TEKT4 TFAP4 TGFBRAP1 TIMM8B TIPRL TMED10 TMEM127 TMEM240 TMEM64 TMEM82 TMEM97 TMT1A TMT1B
TNS3 TPM4 TREML2 TRIM54 TRMT1 TRNP1 TSC2 TSC22D2 TUBD1 TWF1 UAP1 UBE2C UBE2G2 UBE2O UBE2Q1 UBE2Q2P16 UBE4B UBIAD1 UBQLN1 UMPS UQCC2 USH1G USP17L5 USP19 UXS1
VPS37C VPS45 VWA1 WASHC3 WDR48 WDR54 WHAMM WWTR1 XPOT XRCC1 XXYLT1 YBX3 YWHAZ ZFP36L1 ZFTRAF1 ZNF24 ZNF335 ZNF629 ZNF728

Gene list: Caki-2
